# Elevated urinary ureidopropionic acid level

Organism: Homo sapiens
Source: Human Phenotype Ontology gene annotations

The amount of ureidopropionic acid in the urine, normalized for urine concentration, is above the upper limit of normal.

Genes with this phenotype in their diseases (1):
- UPB1 (beta-ureidopropionase 1): beta-ureidopropionase deficiency (OMIM:613161, 1/1)

Identifier: HP:6000534
Synonyms: Ureidopropionic acid high in urine
Parent terms: is a Elevated urinary monocarboxylic acid level
